Gene list: H3K4me1_erythroblast_mm9_2 (part 3 of 3)
Species: Mus musculus (genes given as human orthologs)
Database: Harmonizome dataset ENCODE Histone Modification Site Profiles
Set type: histone modification site profile
Association: gene-histone modification site profile associations by modification of histone near gene in cell line
Measurement: histone DNA-binding by ChIP-seq

Genes, continued:
RAB14, RAB15, RAB19, RAB1A, RAB20, RAB21, RAB22A, RAB23, RAB26, RAB27A, RAB28, RAB29, RAB2A, RAB2B, RAB30, RAB31, RAB32, RAB33A, RAB33B, RAB36, RAB38, RAB39A, RAB3B, RAB3D, RAB3GAP1,
RAB40B, RAB42, RAB44, RAB4A, RAB4B, RAB5A, RAB5B, RAB6A, RAB8A, RAB9A, RABAC1, RABEP2, RABGAP1L, RABIF, RABL2A, RABL3, RAC3, RAD1, RAD17, RAD18, RAD21, RAD23B, RAD50, RAD51, RAD51AP1,
RAD51AP2, RAD51B, RAD51C, RAD51D, RAD52, RAD54B, RAD54L, RAD54L2, RAD9B, RADIL, RADX, RAF1, RAI14, RALA, RALB, RALBP1, RALGAPA1, RALGAPA2, RALGAPB, RALGDS, RALGPS1, RAMAC, RAMP1, RAMP3, RANBP17,
RANBP9, RAP1B, RAP1GDS1, RAP2A, RAP2B, RAP2C, RAPGEF3, RAPGEF4, RAPGEF6, RAPGEFL1, RAPH1, RARG, RARS1, RARS2, RASA1, RASA4, RASAL1, RASAL2, RASAL3, RASD1, RASD2, RASGEF1B, RASGEF1C, RASGRP1, RASGRP2,
RASIP1, RASL11A, RASL11B, RASL12, RASSF2, RASSF4, RASSF5, RASSF6, RAVER2, RB1, RB1CC1, RBAK, RBBP5, RBBP6, RBBP7, RBBP9, RBCK1, RBFOX2, RBIS, RBKS, RBL1, RBL2, RBM10, RBM11, RBM12B,
RBM15, RBM17, RBM19, RBM22, RBM25, RBM27, RBM28, RBM3, RBM33, RBM34, RBM39, RBM41, RBM42, RBM45, RBM48, RBM4B, RBM5, RBM6, RBM7, RBMX, RBMX2, RBMXL1, RBP2, RBPMS, RBPMS2,
RBSN, RC3H1, RC3H2, RCBTB1, RCCD1, RCE1, RCL1, RCN1, RCN2, RCN3, RCSD1, RDH10, RDH11, RDH12, RDH13, RDH14, RDH5, REC114, RECK, RECQL, RECQL5, REEP1, REEP2, REEP3, REEP5,
REL, RELCH, RELL1, RELN, REM1, REM2, RENBP, REPIN1, REPS1, REPS2, RERE, RESF1, RET, RETREG1, RETREG3, RETSAT, REV3L, REXO2, REXO4, RFC3, RFC4, RFC5, RFK, RFLNB, RFT1,
RFTN1, RFWD3, RFX1, RFX2, RFX3, RFX5, RFX7, RFXAP, RGCC, RGMB, RGS16, RGS18, RGS19, RGS2, RGS9, RHBDD2, RHBG, RHEB, RHEBL1, RHNO1, RHOB, RHOBTB2, RHOC, RHOD, RHOH,
RHOQ, RHOT1, RHOU, RHOV, RHPN1, RHPN2, RIBC1, RIC1, RIC3, RIC8A, RIC8B, RIDA, RIF1, RIGI, RILP, RILPL1, RILPL2, RIMBP3, RIMKLB, RIMOC1, RIMS2, RIN1, RINL, RIOK1, RIOK2,
RIOK3, RIOX1, RIOX2, RIPK2, RIPK3, RIPK4, RIPOR2, RIPOR3, RIPPLY1, RIPPLY3, RIT1, RLIG1, RLIM, RLN1, RMC1, RMDN1, RMDN2, RMDN3, RMI2, RMND1, RMP64, RMRP, RNASE12, RNASEH1, RNASEH2A,
RNASEH2B, RNASET2, RND1, RND2, RND3, RNF103, RNF113A, RNF121, RNF122, RNF123, RNF128, RNF13, RNF130, RNF135, RNF138, RNF141, RNF144A, RNF146, RNF149, RNF150, RNF157, RNF166, RNF167, RNF169, RNF182,
RNF185, RNF186, RNF187, RNF19B, RNF2, RNF20, RNF207, RNF214, RNF220, RNF24, RNF25, RNF32, RNF38, RNF4, RNF40, RNF41, RNF43, RNF6, RNF7, RNF8, RNFT1, RNFT2, RNLS, RNPEP, RNPEPL1,
RNPS1, RO60, ROCK1, ROCK2, ROMO1, ROPN1L, RORB, RP2, RPA3, RPAP1, RPAP2, RPAP3, RPE, RPF1, RPF2, RPGR, RPL10, RPL13, RPL13A, RPL15, RPL19, RPL21, RPL22L1, RPL30, RPL32,
RPL34, RPL36A, RPL37, RPL37A, RPL39, RPL4, RPL7A, RPL8, RPL9, RPN1, RPN2, RPP14, RPP21, RPP30, RPP38, RPP40, RPS13, RPS15, RPS17, RPS19, RPS21, RPS23, RPS27, RPS27A, RPS27L,
RPS28, RPS29, RPS4X, RPS4Y2, RPS6, RPS6KA1, RPS6KA2, RPS6KA3, RPS6KA4, RPS6KA5, RPS6KC1, RPS6KL1, RPS9, RPTOR, RPUSD1, RPUSD3, RPUSD4, RRAD, RRAGB, RRAGC, RRAGD, RRAS, RRAS2, RRM1, RRM2B,
RRN3, RRP15, RRP7A, RS1, RSAD1, RSBN1, RSF1, RSL1D1, RSL24D1, RSPH1, RSPH3, RSRC1, RSRC2, RSU1, RTBDN, RTCA, RTCB, RTF1, RTF2, RTKN, RTKN2, RTL6, RTL8A, RTL8B, RTN2,
RTN4IP1, RTN4R, RTN4RL1, RTN4RL2, RTRAF, RTTN, RUBCN, RUBCNL, RUFY1, RUFY2, RUFY4, RUMY1, RUNDC1, RUNDC3B, RUNX1T1, RUNX2, RUVBL2, RWDD1, RWDD2A, RWDD3, RWDD4, RXFP4, RXYLT1, RYBP, RYK,
RYR1, S100A10, S100A11, S100A14, S100A6, S1PR1, S1PR2, S1PR4, SAAL1, SACK1C, SACK1F, SAE1, SALL3, SAMD4A, SAMD4B, SAMD5, SAMD9L, SAMHD1, SAMSN1, SAMTOR, SANBR, SAP130, SAP18, SAP30BP, SAP30L,
SAR1A, SAR1B, SARAF, SARM1, SARS2, SART1, SASH1, SASS6, SAT1, SAT2, SATB1, SATB2, SAXO2, SAXO4, SAXO6, SBDS, SBF2, SBK1, SC5D, SCAF8, SCAI, SCAMP2, SCAMP5, SCAND1, SCAP,
SCAPER, SCARB2, SCARF2, SCARNA10, SCARNA9, SCCPDH, SCD, SCFD2, SCGB3A1, SCLT1, SCLY, SCMH1, SCML2, SCNM1, SCO1, SCO2, SCP2, SCRT1, SCRT2, SCT, SCUBE1, SCUBE2, SCX, SCYL1, SCYL3,
SDAD1, SDC1, SDC3, SDCBP, SDF2, SDF2L1, SDHA, SDHAF1, SDHAF2, SDHAF3, SDHAF4, SDHC, SDHD, SDK1, SDR39U1, SDR42E1, SEC11A, SEC13, SEC14L2, SEC14L5, SEC16A, SEC22A, SEC22B, SEC23A, SEC23B,
SEC24D, SEC31A, SEC31B, SEC61B, SEC61G, SEC62, SEC63, SECISBP2, SEL1L, SELENBP1, SELENOF, SELENOK, SELENOM, SELENON, SELENOO, SELENOP, SELENOS, SELENOT, SELENOV, SELENOW, SELPLG, SEM1, SEMA3F, SEMA3G, SEMA4C,
SEMA4F, SEMA4G, SEMA5A, SEMA6A, SEMA6C, SEMA7A, SENP1, SENP2, SENP5, SENP8, SEPHS1, SEPHS2, SEPSECS, SEPTIN10, SEPTIN11, SEPTIN2, SEPTIN3, SEPTIN4, SEPTIN5, SEPTIN6, SEPTIN7, SERAC1, SERBP1, SERF1A, SERF2,
SERGEF, SERHL, SERINC1, SERINC2, SERINC5, SERP1, SERPINF1, SERPING1, SERPINH1, SERPINI1, SERTAD2, SESN1, SESN2, SESN3, SESTD1, SET, SETD4, SETD5, SETD6, SETD7, SETDB1, SETDB2, SETMAR, SETX, SEZ6,
SEZ6L2, SF1, SF3A1, SF3B2, SF3B3, SF3B5, SF3B6, SFMBT1, SFN, SFPQ, SFR1, SFRP4, SFRP5, SFSWAP, SFT2D3, SFTPB, SFXN2, SFXN3, SFXN4, SFXN5, SGCA, SGCB, SGCE, SGMS1, SGO1,
SGSH, SGSM2, SGTB, SH2B2, SH2D3C, SH2D4A, SH2D4B, SH2D5, SH3BGRL2, SH3BP4, SH3BP5, SH3D19, SH3GL1, SH3KBP1, SH3PXD2B, SH3RF1, SH3TC2, SHANK3, SHC4, SHCBP1L, SHD, SHE, SHISA4, SHISA5, SHISA7,
SHISA8, SHISAL2B, SHKBP1, SHLD2, SHOX2, SHPK, SHQ1, SHROOM1, SIAE, SIAH1, SIAH2, SIDT1, SIDT2, SIGLEC1, SIGMAR1, SIK1, SIK3, SIKE1, SIL1, SIM1, SIMC1, SINHCAF, SIPA1L1, SIRAL1, SIRT1,
SIRT3, SIT1, SIVA1, SIX1, SIX4, SIX5, SKAP2, SKIC3, SKIC8, SKIDA1, SKIL, SKP1, SKP2, SLAIN1, SLAIN2, SLC10A3, SLC10A4, SLC10A7, SLC12A2, SLC12A4, SLC12A7, SLC12A9, SLC13A2, SLC16A11, SLC17A4,
SLC17A5, SLC17A7, SLC18A2, SLC18B1, SLC19A1, SLC19A2, SLC19A3, SLC1A3, SLC1A4, SLC1A5, SLC22A15, SLC22A17, SLC22A3, SLC22A5, SLC22A8, SLC23A2, SLC23A3, SLC25A1, SLC25A12, SLC25A13, SLC25A14, SLC25A15, SLC25A16, SLC25A17, SLC25A19,
SLC25A20, SLC25A23, SLC25A24, SLC25A26, SLC25A27, SLC25A29, SLC25A30, SLC25A32, SLC25A33, SLC25A36, SLC25A4, SLC25A42, SLC25A43, SLC25A46, SLC25A47, SLC25A5, SLC25A53, SLC26A1, SLC26A11, SLC26A4, SLC26A6, SLC27A1, SLC27A2, SLC27A3, SLC27A4,
SLC27A5, SLC28A1, SLC29A2, SLC29A3, SLC29A4, SLC2A12, SLC2A13, SLC2A3, SLC2A6, SLC30A1, SLC30A3, SLC30A5, SLC30A6, SLC30A7, SLC31A2, SLC35A1, SLC35A2, SLC35A3, SLC35A4, SLC35A5, SLC35B3, SLC35D1, SLC35D2, SLC35D3, SLC35D4,
SLC35E2A, SLC35E3, SLC35E4, SLC35F2, SLC35F5, SLC35G1, SLC36A1, SLC36A4, SLC38A12, SLC38A2, SLC38A6, SLC38A7, SLC38A9, SLC39A1, SLC39A10, SLC39A11, SLC39A13, SLC39A14, SLC39A2, SLC39A3, SLC39A4, SLC39A5, SLC39A6, SLC40A1, SLC41A1,
SLC44A2, SLC44A4, SLC44A5, SLC45A1, SLC45A3, SLC46A1, SLC46A3, SLC49A3, SLC4A11, SLC4A1AP, SLC4A2, SLC4A4, SLC4A5, SLC4A7, SLC4A8, SLC4A9, SLC51A, SLC51B, SLC52A3, SLC5A11, SLC5A3, SLC60A1, SLC60A2, SLC66A1, SLC66A3,
SLC67A1, SLC67A2, SLC68A1, SLC6A15, SLC6A20, SLC6A3, SLC6A4, SLC6A6, SLC6A8, SLC71A2, SLC7A4, SLC7A6, SLC7A6OS, SLC7A7, SLC7A8, SLC8A2, SLC8B1, SLC9A2, SLC9A6, SLC9A9, SLC9B2, SLC9D1, SLCO3A1, SLCO4A1, SLF1,
SLF2, SLFN12, SLFN5, SLIRP, SLIT2, SLK, SLTM, SLU7, SLX4, SLX4IP, SMAD2, SMAD4, SMAD5, SMAD7, SMAGP, SMARCA2, SMARCAD1, SMARCAL1, SMARCC1, SMARCC2, SMARCD1, SMARCD3, SMARCE1, SMC1A, SMC2,
SMC5, SMCHD1, SMCO2, SMG6, SMG7, SMG8, SMIM10L2A, SMIM11, SMIM12, SMIM13, SMIM14, SMIM15, SMIM19, SMIM20, SMIM7, SMIM8, SMO, SMOC2, SMPD1, SMPD2, SMPD3, SMPD4, SMPD5, SMPDL3A, SMPDL3B,
SMS, SMTNL2, SMU1, SMUG1, SMURF1, SMURF2, SMYD1, SMYD2, SMYD3, SNAI1, SNAP29, SNAP47, SNAPC1, SNAPC3, SNAPC4, SNAPIN, SNCA, SNED1, SNF8, SNHG12, SNHG5, SNHG6, SNHG7, SNHG8, SNIP1,
SNN, SNORA16A, SNORA17A, SNORA17B, SNORA21, SNORA24, SNORA26, SNORA30, SNORA31, SNORA33, SNORA3A, SNORA41, SNORA44, SNORA61, SNORA64, SNORA65, SNORA69, SNORA70, SNORA74A, SNORA75, SNORA7A, SNORA81, SNORD100, SNORD103C, SNORD104,
SNORD111, SNORD17, SNORD19, SNORD2, SNORD22, SNORD32A, SNORD33, SNORD34, SNORD35A, SNORD45B, SNORD47, SNORD49A, SNORD49B, SNORD52, SNORD57, SNORD61, SNORD65, SNORD68, SNORD69, SNORD72, SNORD73A, SNORD73B, SNORD87, SNORD88A, SNORD88C,
SNORD93, SNORD99, SNRNP200, SNRNP27, SNRNP40, SNRNP70, SNRPA1, SNRPB, SNRPB2, SNRPC, SNRPD1, SNRPE, SNTA1, SNTB1, SNTB2, SNU13, SNUPN, SNURF, SNW1, SNX1, SNX10, SNX11, SNX12, SNX13, SNX14,
SNX16, SNX19, SNX2, SNX22, SNX24, SNX29, SNX30, SNX31, SNX32, SNX33, SNX4, SNX6, SNX7, SNX9, SOAT1, SOAT2, SOCS1, SOCS2, SOCS5, SOCS6, SOCS7, SOD2, SORBS3, SORD, SORT1,
SOS2, SOWAHA, SOWAHC, SOX12, SOX18, SOX30, SOX4, SOX6, SOX8, SP9, SPA17, SPACA3, SPAG1, SPAG4, SPAG6, SPAG7, SPAG8, SPART, SPAST, SPATA1, SPATA17, SPATA20, SPATA21, SPATA24, SPATA32,
SPATA33, SPATA4, SPATA6, SPATA7, SPATS1, SPATS2, SPC25, SPCS1, SPCS3, SPDL1, SPDYA, SPECC1, SPECC1L, SPG11, SPG7, SPI1, SPIB, SPICE1, SPIDR, SPIN1, SPIN4, SPINDOC, SPINK4, SPINT1, SPINT2,
SPIRE2, SPMIP4, SPN, SPNS3, SPOCK2, SPON2, SPOUT1, SPR, SPRED1, SPRING1, SPRTN, SPRY1, SPRY2, SPRY4, SPRYD3, SPRYD4, SPRYD7, SPSB1, SPSB2, SPTAN1, SPTBN4, SPTLC1, SPTSSA, SQLE, SQOR,
SRA1, SRBD1, SRCIN1, SRD5A1, SRD5A3, SRF, SRFBP1, SRGAP1, SRGAP2, SRGAP3, SRM, SRP14, SRP19, SRP54, SRP72, SRP9, SRPK2, SRR, SRRD, SRRM2, SRSF1, SRSF12, SRSF3, SRSF7, SS18,
SS18L1, SS18L2, SSB, SSBP1, SSBP4, SSC4D, SSH2, SSH3, SSR1, SSR2, SSR3, SSR4, SSTR5, SSU72, ST13, ST14, ST3GAL1, ST3GAL3, ST6GALNAC2, ST6GALNAC4, ST6GALNAC5, ST6GALNAC6, ST7, ST8SIA4, STAG1,
STAG2, STAG3, STAM2, STAMBP, STAMBPL1, STAR, STARD10, STARD13, STARD3, STARD3NL, STARD4, STARD5, STARD6, STARD7, STAT1, STAT2, STAT6, STAU2, STBD1, STC2, STEAP1, STEEP1, STIL, STIM1, STIM2,
STING1, STIP1, STK11IP, STK17B, STK24, STK26, STK3, STK32C, STK36, STK38, STK38L, STK39, STK4, STK40, STKLD1, STMN1, STMN3, STOM, STOX1, STPG2, STRA13, STRADA, STRIP1, STRIP2, STRN,
STRN4, STT3A, STUB1, STUM, STX11, STX12, STX16, STX17, STX18, STX1A, STX1B, STX2, STX3, STX4, STX6, STX7, STX8, STXBP1, STXBP2, STXBP5, STXBP5L, STYX, STYXL1, SUB1, SUCLA2,
SUCLG2, SUFU, SUGCT, SUGP1, SUGT1, SULT4A1, SUMF1, SUMF2, SUMO1, SUMO2, SUN2, SUN3, SUPT3H, SUPT5H, SUPT6H, SUPT7L, SUPV3L1, SURF4, SUSD1, SUSD2, SUSD3, SUV39H1, SUV39H2, SUZ12, SVIP,
SVOP, SWAP70, SWT1, SYAP1, SYDE2, SYK, SYMPK, SYN2, SYN3, SYNC, SYNCRIP, SYNDIG1L, SYNE1, SYNE2, SYNE4, SYNGR3, SYNGR4, SYNJ1, SYNJ2, SYNJ2BP, SYNM, SYNPO, SYP, SYPL1, SYPL2,
SYT12, SYT13, SYT2, SYT3, SYT5, SYT7, SYT8, SYTL1, SZRD1, SZT2, TAB1, TAB3, TAC4, TACC2, TACO1, TACR2, TADA1, TADA2A, TADA2B, TAF1, TAF10, TAF12, TAF15, TAF1B, TAF1C,
TAF1D, TAF2, TAF3, TAF4B, TAF5, TAF6, TAF7, TAF9, TAF9B, TAGAP, TAGLN, TAGLN2, TAMALIN, TAMM41, TANC1, TANC2, TANGO2, TANGO6, TAOK1, TAP1, TAPBP, TAPBPL, TARBP1, TARBP2, TARS1,
TARS3, TAS1R3, TAX1BP1, TBC1D1, TBC1D13, TBC1D16, TBC1D19, TBC1D2, TBC1D20, TBC1D22B, TBC1D23, TBC1D25, TBC1D31, TBC1D32, TBC1D4, TBC1D5, TBC1D7, TBC1D8, TBC1D8B, TBC1D9, TBC1D9B, TBCA, TBCB, TBCEL, TBCK,
TBKBP1, TBL1X, TBL2, TBL3, TBP, TBPL1, TBR1, TBX4, TBX6, TC2N, TCAF1, TCAF2, TCAIM, TCAM1P, TCEA1, TCEA2, TCEAL8, TCEAL9, TCEANC, TCERG1, TCF12, TCF15, TCF19, TCF20, TCF23,
TCF25, TCF4, TCF7, TCF7L1, TCF7L2, TCHP, TCN2, TCOF1, TCP1, TCP11, TCP11L1, TCP11L2, TCTN1, TCTN2, TCTN3, TDG, TDP1, TDP2, TDRKH, TDRP, TEAD1, TEAD2, TEAD4, TEC, TECPR1,
TECPR2, TEF, TEFM, TEKT1, TEKT2, TEKT5, TELO2, TEN1, TENT2, TENT4B, TENT5A, TENT5B, TENT5D, TEP1, TEPSIN, TERB1, TERF1, TERT, TES, TESC, TESK1, TESK2, TESMIN, TET2, TEX10,
TEX14, TEX19, TEX2, TEX22, TEX26, TEX261, TEX264, TEX30, TEX9, TFAM, TFAP2E, TFB1M, TFCP2, TFCP2L1, TFDP2, TFEB, TFG, TFIP11, TFR2, TGDS, TGFB1, TGFB3, TGFBR1, TGFBR2, TGFBR3,
TGFBR3L, TGFBRAP1, TGOLN2, TGS1, THAP1, THAP12, THAP3, THAP4, THAP7, THBD, THBS1, THEM4, THEM6, THEMIS2, THG1L, THNSL1, THNSL2, THOC1, THOC3, THOC5, THOC7, THOP1, THPO, THRAP3, THSD1,
THUMPD1, THYN1, TIAL1, TIAM2, TICAM2, TICRR, TIFA, TIGAR, TIGD2, TIGD4, TIGD5, TIMELESS, TIMM10B, TIMM13, TIMM17A, TIMM17B, TIMM21, TIMM22, TIMM44, TIMM50, TIMM8A, TIMM8B, TIMM9, TIMMDC1, TIPARP,
TIPE1, TIPE2, TIPRL, TJP1, TJP2, TK2, TKFC, TLCD3A, TLCD5, TLE1, TLE4, TLL2, TLR2, TLR5, TLR6, TLX2, TLX3, TM2D1, TM2D2, TM2D3, TM4SF5, TM6SF2, TMA16, TMBIM4, TMC4,
TMC7, TMCC1, TMCC3, TMCO1, TMCO4, TMED1, TMED2, TMED3, TMED4, TMED5, TMED6, TMED8, TMEFF1, TMEM101, TMEM106A, TMEM106B, TMEM106C, TMEM108, TMEM109, TMEM11, TMEM116, TMEM120A, TMEM121, TMEM121B, TMEM123,
TMEM125, TMEM126A, TMEM126B, TMEM128, TMEM132A, TMEM134, TMEM135, TMEM138, TMEM141, TMEM143, TMEM144, TMEM145, TMEM14A, TMEM150A, TMEM150B, TMEM151B, TMEM158, TMEM160, TMEM161B, TMEM163, TMEM167A, TMEM168, TMEM169, TMEM17, TMEM170B,
TMEM179B, TMEM18, TMEM181, TMEM184B, TMEM184C, TMEM185A, TMEM185B, TMEM186, TMEM190, TMEM191C, TMEM192, TMEM198, TMEM200B, TMEM202, TMEM210, TMEM214, TMEM216, TMEM217, TMEM218, TMEM219, TMEM220, TMEM221, TMEM222, TMEM229B, TMEM231,
TMEM237, TMEM242, TMEM243, TMEM248, TMEM25, TMEM260, TMEM263, TMEM266, TMEM268, TMEM35B, TMEM37, TMEM38A, TMEM38B, TMEM39B, TMEM41A, TMEM41B, TMEM42, TMEM43, TMEM44, TMEM45A, TMEM50B, TMEM51, TMEM52, TMEM53, TMEM63C,
TMEM67, TMEM68, TMEM69, TMEM70, TMEM71, TMEM74, TMEM74B, TMEM79, TMEM80, TMEM82, TMEM86A, TMEM87A, TMEM87B, TMEM88, TMEM8B, TMEM91, TMEM94, TMEM95, TMEM98, TMEM9B, TMF1, TMOD3, TMOD4, TMPPE, TMPRSS12,
TMPRSS3, TMSB10, TMSB4X, TMTC1, TMTC4, TMUB1, TMX2, TMX3, TMX4, TNF, TNFAIP1, TNFAIP2, TNFAIP3, TNFAIP8, TNFRSF10B, TNFRSF11A, TNFRSF12A, TNFRSF13C, TNFRSF1B, TNFSF9, TNIK, TNKS2, TNNI1, TNNI2, TNNI3,
TNP1, TNPO2, TNRC18, TNRC6A, TNS1, TNS2, TNS3, TOB1, TOE1, TOMM40, TOMM40L, TOMM5, TOMM6, TOMM7, TOMM70, TOP1, TOP1MT, TOP2A, TOP2B, TOP3B, TOP6BL, TOPBP1, TOR1AIP2, TOR1B, TOR2A,
TOR3A, TOX4, TP53BP1, TP53INP1, TP53INP2, TP53RK, TPBGL, TPCN2, TPD52, TPD52L1, TPD52L2, TPGS1, TPGS2, TPM1, TPM2, TPM4, TPMT, TPPP, TPPP3, TPR, TPRA1, TPRKB, TPT1, TPX2, TRA2A,
TRA2B, TRABD, TRAF1, TRAF2, TRAF3, TRAF5, TRAF6, TRAF7, TRAK1, TRAM2, TRAP1, TRAPPC11, TRAPPC2, TRAPPC2L, TRAPPC3, TRAPPC5, TRAPPC8, TREM2, TRERF1, TREX1, TRIB1, TRIB2, TRIL, TRIM13, TRIM14,
TRIM15, TRIM16, TRIM2, TRIM21, TRIM23, TRIM3, TRIM32, TRIM33, TRIM35, TRIM37, TRIM39, TRIM44, TRIM45, TRIM46, TRIM5, TRIM58, TRIM6, TRIM6-TRIM34, TRIM62, TRIM66, TRIM67, TRIM68, TRIM71, TRIM9, TRIO,
TRIOBP, TRIP11, TRIP13, TRIP4, TRIP6, TRIQK, TRIT1, TRMO, TRMT1, TRMT10A, TRMT10B, TRMT11, TRMT112, TRMT13, TRMT1L, TRMT2B, TRMT44, TRMT5, TRMT6, TRMT61A, TRMT61B, TRMU, TRNP1, TRNT1, TRPC1,
TRPC2, TRPC3, TRPM1, TRPM4, TRPM5, TRPM6, TRPM7, TRRAP, TRUB1, TRUB2, TSACC, TSC1, TSC2, TSC22D1, TSC22D3, TSEN15, TSEN2, TSEN34, TSG101, TSHZ1, TSKU, TSLIG2, TSLIG3C, TSLP, TSN,
TSNAX, TSPAN1, TSPAN12, TSPAN13, TSPAN17, TSPAN18, TSPAN2, TSPAN3, TSPAN33, TSPAN9, TSPO, TSPO2, TSPYL2, TSPYL4, TSR1, TSR2, TSR3, TSSC4, TSSK2, TSSK3, TST, TSTD2, TSTD3P, TTBK2, TTC1,
TTC12, TTC13, TTC14, TTC17, TTC19, TTC21B, TTC22, TTC23, TTC27, TTC28, TTC3, TTC32, TTC33, TTC34, TTC39B, TTC4, TTC5, TTC7A, TTC8, TTI1, TTI2, TTK, TTL, TTLL1, TTLL11,
TTLL13, TTLL3, TTLL5, TTLL9, TTPAL, TUBA1A, TUBA8, TUBB, TUBB2A, TUBB2B, TUBB4B, TUBB6, TUBE1, TUBG2, TUBGCP2, TUBGCP5, TUBGCP6, TUFT1, TUG1, TULP1, TULP4, TUSC1, TUT4, TVP23B, TWF1,
TWF2, TWNK, TWSG1, TXLNG, TXNDC11, TXNDC12, TXNDC16, TXNDC17, TXNDC5, TXNL1, TXNL4B, TXNRD2, TXNRD3, TYRO3, TYSND1, TYW1, TYW3, TYW5, U2AF1, UACA, UAP1, UBA1, UBA2, UBA5, UBA6,
UBAC2, UBALD1, UBASH3B, UBE2A, UBE2B, UBE2D1, UBE2D2, UBE2D3, UBE2E1, UBE2E2, UBE2G1, UBE2I, UBE2J1, UBE2N, UBE2Q1, UBE2S, UBE2T, UBE2W, UBE2Z, UBE3A, UBE4B, UBFD1, UBL3, UBL4A, UBL7,
UBN1, UBN2, UBOX5, UBP1, UBQLN1, UBQLN2, UBQLN4, UBR1, UBR2, UBR3, UBR4, UBR7, UBTD1, UBTD2, UBXN1, UBXN11, UBXN2A, UBXN4, UBXN6, UBXN8, UCHL3, UCHL5, UCN, UEVLD, UFL1,
UFM1, UFSP1, UFSP2, UGDH, UGP2, UGT1A5, UGT1A6, UHMK1, UHRF2, ULK2, ULK3, ULK4, UMPS, UNC119, UNC119B, UNC13A, UNC13B, UNC13D, UNC45A, UNC45B, UNC5B, UNC93B1, UNG, UNK, UPF3A,
UPF3B, UPK2, UPK3B, UPP1, UPRT, UQCC1, UQCC3, UQCC4, UQCC5, UQCC6, UQCR10, UQCRB, UQCRC2, UQCRFS1, UQCRH, UQCRQ, URB2, URGCP, URI1, URM1, UROD, USB1, USF3, USHBP1, USO1,
USP1, USP11, USP16, USP19, USP2, USP20, USP22, USP25, USP27X, USP28, USP29, USP3, USP30, USP34, USP36, USP40, USP42, USP43, USP44, USP47, USP51, USP53, USP8, USP9X, UTP14A,
UTP14C, UTP15, UTP18, UTP20, UTP23, UTP25, UTP3, UTP4, UTP6, UVRAG, UXT, VAMP1, VAMP4, VAMP8, VANGL1, VANGL2, VAPB, VARS2, VASH1, VASH2, VASN, VAT1, VAV1, VAV2, VAV3,
VAX2, VBP1, VCPKMT, VDR, VEZF1, VIL1, VILL, VIM, VIPR1, VIPR2, VKORC1, VKORC1L1, VMA12, VMA21, VMA22, VMAC, VPS13B, VPS18, VPS26B, VPS26C, VPS28, VPS29, VPS33A, VPS35, VPS35L,
VPS36, VPS37A, VPS37D, VPS39, VPS41, VPS45, VPS4A, VPS4B, VPS50, VPS51, VPS53, VPS54, VPS72, VPS9D1, VRK3, VSIG10, VSTM5, VTA1, VTI1A, VTI1B, VTN, VWA1, VWA3A, VWA5A, VWA5B2,
VWA8, VWCE, WAC, WARS1, WARS2, WAS, WASF3, WASHC3, WASHC4, WASHC5, WASL, WBP11, WBP1L, WBP2NL, WDCP, WDFY1, WDFY2, WDFY3, WDPCP, WDR11, WDR12, WDR13, WDR17, WDR19, WDR20,
WDR25, WDR27, WDR3, WDR33, WDR35, WDR36, WDR37, WDR38, WDR41, WDR44, WDR45, WDR47, WDR48, WDR53, WDR54, WDR59, WDR5B, WDR62, WDR70, WDR73, WDR75, WDR77, WDR89, WDR93, WDSUB1,
WEE1, WFIKKN1, WFS1, WHRN, WIF1, WIPF1, WIZ, WLS, WNK2, WNK4, WNT1, WNT10B, WNT11, WNT2, WNT2B, WNT3A, WRAP73, WRN, WRNIP1, WSB1, WWC2, WWOX, WWTR1, XAB2, XAF1,
XBP1, XIAP, XIST, XK, XKR5, XKR6, XKR8, XPA, XPC, XPNPEP3, XPO4, XPO6, XPOT, XRCC1, XRCC2, XRCC4, XRCC5, XRN2, XXYLT1, XYLB, XYLT1, XYLT2, YAE1, YAP1, YARS1,
YARS2, YBEY, YBX1, YBX3, YDJC, YEATS4, YES1, YIF1A, YIPF1, YIPF3, YIPF4, YIPF5, YIPF6, YJU2B, YKT6, YME1L1, YPEL1, YPEL2, YPEL4, YPEL5, YTHDC1, YTHDC2, YTHDF3, YWHAZ, ZBED3,
ZBED5, ZBED6, ZBTB1, ZBTB10, ZBTB11, ZBTB12, ZBTB14, ZBTB16, ZBTB18, ZBTB25, ZBTB32, ZBTB33, ZBTB34, ZBTB4, ZBTB40, ZBTB41, ZBTB42, ZBTB44, ZBTB45, ZBTB46, ZBTB49, ZBTB6, ZBTB7C, ZBTB8B, ZBTB9,
ZC2HC1A, ZC2HC1C, ZC3H10, ZC3H11A, ZC3H12B, ZC3H12C, ZC3H3, ZC3H6, ZC3H7B, ZC3H8, ZC3HAV1L, ZC3HC1, ZCCHC10, ZCCHC14, ZCCHC17, ZCCHC2, ZCCHC24, ZCCHC7, ZCCHC9, ZDHHC1, ZDHHC13, ZDHHC15, ZDHHC16, ZDHHC17, ZDHHC18,
ZDHHC2, ZDHHC20, ZDHHC21, ZDHHC23, ZDHHC3, ZDHHC4, ZDHHC6, ZDHHC7, ZDHHC9, ZEB1, ZEB2, ZFAND1, ZFAND3, ZFAND4, ZFAND5, ZFAT, ZFP14, ZFP2, ZFP28, ZFP3, ZFP30, ZFP36L1, ZFP41, ZFP64, ZFP69,
ZFP82, ZFP90, ZFP91, ZFPL1, ZFR2, ZFYVE1, ZFYVE16, ZFYVE19, ZFYVE26, ZFYVE27, ZFYVE28, ZGLP1, ZGPAT, ZGRF1, ZHX1, ZHX2, ZHX3, ZIC5, ZIK1, ZKSCAN1, ZKSCAN2, ZKSCAN4, ZKSCAN5, ZKSCAN7, ZKSCAN8,
ZMAT1, ZMAT3, ZMAT5, ZMIZ1, ZMIZ2, ZMPSTE24, ZMYM1, ZMYM2, ZMYM3, ZMYM4, ZMYM5, ZMYM6, ZMYND10, ZMYND12, ZMYND15, ZNF112, ZNF12, ZNF14, ZNF142, ZNF148, ZNF169, ZNF174, ZNF175, ZNF18, ZNF180,
ZNF182, ZNF184, ZNF189, ZNF2, ZNF202, ZNF205, ZNF208, ZNF212, ZNF213, ZNF219, ZNF22, ZNF226, ZNF23, ZNF235, ZNF236, ZNF239, ZNF24, ZNF248, ZNF25, ZNF250, ZNF251, ZNF260, ZNF263, ZNF266, ZNF267,
ZNF274, ZNF275, ZNF276, ZNF277, ZNF280B, ZNF280C, ZNF281, ZNF282, ZNF286A, ZNF3, ZNF316, ZNF317, ZNF318, ZNF319, ZNF326, ZNF329, ZNF346, ZNF35, ZNF354A, ZNF354B, ZNF354C, ZNF367, ZNF382, ZNF383, ZNF384,
ZNF385A, ZNF394, ZNF395, ZNF397, ZNF407, ZNF408, ZNF410, ZNF414, ZNF416, ZNF420, ZNF426, ZNF428, ZNF43, ZNF433, ZNF436, ZNF438, ZNF442, ZNF443, ZNF444, ZNF445, ZNF449, ZNF467, ZNF471, ZNF473, ZNF483,
ZNF496, ZNF507, ZNF511, ZNF512, ZNF516, ZNF518A, ZNF518B, ZNF519, ZNF521, ZNF524, ZNF526, ZNF546, ZNF551, ZNF558, ZNF559-ZNF177, ZNF560, ZNF565, ZNF566, ZNF567, ZNF574, ZNF575, ZNF580, ZNF583, ZNF585A, ZNF593,
ZNF595, ZNF597, ZNF606, ZNF608, ZNF613, ZNF616, ZNF627, ZNF629, ZNF638, ZNF652, ZNF653, ZNF664, ZNF665, ZNF667, ZNF669, ZNF676, ZNF687, ZNF688, ZNF7, ZNF703, ZNF717, ZNF726, ZNF729, ZNF740, ZNF746,
ZNF76, ZNF761, ZNF764, ZNF768, ZNF770, ZNF773, ZNF777, ZNF780A, ZNF780B, ZNF784, ZNF786, ZNF787, ZNF790, ZNF799, ZNF8, ZNF821, ZNF830, ZNF846, ZNF878, ZNF879, ZNF91, ZNF93, ZNG1A, ZNHIT3, ZNHIT6,
ZNRD2, ZNRF3, ZNRF4, ZPBP, ZPBP2, ZRSR2, ZRSR2P1, ZSCAN10, ZSCAN12, ZSCAN2, ZSCAN20, ZSCAN22, ZSCAN25, ZSCAN26, ZSWIM1, ZSWIM3, ZSWIM4, ZSWIM5, ZSWIM6, ZSWIM7, ZSWIM9, ZUP1, ZW10, ZWILCH, ZWINT,
ZXDA, ZXDB, ZYG11B, ZYX, ZZZ3
